GO term: diacylglycerol-dependent serine/threonine kinase activity
Species: Danio rerio
Database: Gene Ontology annotations
Description: Catalysis of the reaction: ATP + a protein = ADP + a phosphoprotein. This reaction requires diacylglycerol.
Identifier: GO:0004697
Synonyms: diacylglycerol-activated phospholipid-dependent PKC activity; diacylglycerol-activated phospholipid-dependent protein kinase C activity; PKC activity
Parent terms: is a protein serine/threonine kinase activity
Child terms with annotated genes: calcium,diacylglycerol-dependent serine/threonine kinase activity (1)
Aspect: molecular function
Evidence codes: IEA electronic annotation

Genes annotated directly: enables, IEA (19):
- prkcbb (protein kinase C, beta b)
- prkceb (protein kinase C, epsilon b)
- pkn2a (protein kinase N2a)
- pkn1b (protein kinase N1b)
- pkn1a (protein kinase N1a)
- prkchb (protein kinase C, eta, b)
- prkci (protein kinase C, iota)
- prkcab (protein kinase C, alpha, b)
- pkn3 (protein kinase N3)
- pkn2b (protein kinase N2b)
- prkcq (protein kinase C, theta)
- prkcdb (protein kinase C, delta b)
- prkd4 (protein kinase D4)
- prkcea (protein kinase C, epsilon a)
- prkd3 (protein kinase D3)
- prkcg (protein kinase C, gamma)
- prkd1 (protein kinase D1)
- prkd2 (protein kinase D2)
- prkcaa (protein kinase C, alpha, a)
